# complement component C1q complex binding

Organism: Danio rerio
Source: Gene Ontology annotations
Aspect: molecular function
Evidence codes: IBA biological aspect of ancestor

Binding to a C1q complex, a component of the classical complement cascade.

Genes annotated directly (2):
- ptx3a (pentraxin 3, long a): enables, IBA
- ptx3b (pentraxin 3, long b): enables, IBA

Identifier: GO:0001849
Parent terms: is a opsonin binding; is a complement binding; is a protein-containing complex binding
